Organism: Homo sapiens
Source: Harmonizome dataset PANTHER Pathways
Set type: pathway
Association: protein-pathway associations from curated pathways
Measurement: association by literature curation

Genes (31):
- APAF1 (apoptotic peptidase activating factor 1)
- PARP4 (poly(ADP-ribose) polymerase family member 4)
- SCIN (scinderin)
- MAP3K5 (mitogen-activated protein kinase kinase kinase 5)
- JUN (Jun proto-oncogene, AP-1 transcription factor subunit)
- GSN (gelsolin)
- MAP2K4 (mitogen-activated protein kinase kinase 4)
- CAPG (capping actin protein, gelsolin like)
- LMNB1 (lamin B1)
- DFFB (DNA fragmentation factor subunit beta)
- CASP7 (caspase 7)
- FAS (Fas cell surface death receptor)
- CASP6 (caspase 6)
- CFLAR (CASP8 and FADD like apoptosis regulator)
- LMNB2 (lamin B2)
- MAPK8 (mitogen-activated protein kinase 8)
- CYC1 (cytochrome c1)
- CASP10 (caspase 10)
- CASP9 (caspase 9)
- FADD (Fas associated via death domain)
- MAPK10 (mitogen-activated protein kinase 10)
- CASP8 (caspase 8)
- FAF1 (Fas associated factor 1)
- PARP2 (poly(ADP-ribose) polymerase 2)
- PARP3 (poly(ADP-ribose) polymerase family member 3)
- DAXX (death domain associated protein)
- CASP3 (caspase 3)
- PARP1 (poly(ADP-ribose) polymerase 1)
- LMNA (lamin A/C)
- MAPK9 (mitogen-activated protein kinase 9)
- FASLG (Fas ligand)

Gene set: FAS signaling pathway
A series of molecular signals initiated by the binding of a ligand to the receptor Fas on the surface of the cell, and ending with regulation of a downstream cellular process, e.g. transcription. Fas is a death domain-containing member of the tumor necrosis factor receptor (TNFR) superfamily. (Gene Ontology, GO_0036337)
Link: http://www.pantherdb.org/pathway/pathDetail.do?clsAccession=P00020
